establishment of endoplasmic reticulum localization to postsynapse
Rattus norvegicus, Gene Ontology annotations

The directed movement of endoplasmic reticulum into a postsynaptic compartment such as a dendritic spine.

Identifier: GO:0099089
Synonyms: establishment of ER localization to postsynapse
Parent terms: is a establishment of ER localization
Aspect: biological process
Evidence codes: ISO sequence orthology

Genes annotated directly (1):
- Myo5a (myosin VA): involved in, ISO
